Relations of Homo sapiens PLCB3 in MSigDB transcription factor motif sets, through Pathway Commons

PLCB3 has its expression controlled by CDC5L; ESRRA; ETV4; GABPA; GABPB2; GATA1; GTF2A1; GTF2A2; GTF3A; LEF1; MAZ; MIF; MYOD1; PAX4; RFX1; RREB1; SF1; SP1; SREBF1; SRF; TCF3; TP53; VDR.